Spinal Dysraphism
Homo sapiens, Comparative Toxicogenomics Database

Identifier: MESH:D016135

Marker or mechanism genes (12):
- CCL2 (C-C motif chemokine ligand 2): PMID 16596675
- CFL1 (cofilin 1): PMID 17352815
- CHKA (choline kinase alpha): PMID 17184542
- FGFR2 (fibroblast growth factor receptor 2): PMID 9605588
- MTHFR (methylenetetrahydrofolate reductase): PMID 27713094
- PAX3 (paired box 3): PMID 12854658, 17149730, 3902948, 6385329
- PCMT1 (protein-L-isoaspartate (D-aspartate) O-methyltransferase): PMID 16256389
- PCYT1A (phosphate cytidylyltransferase 1A, choline): PMID 17184542
- PDGFRA (platelet derived growth factor receptor alpha): PMID 11023856
- PON1 (paraoxonase 1): PMID 21031563
- TXN2 (thioredoxin 2): PMID 19165900
- VANGL2 (VANGL planar cell polarity protein 2): PMID 21404367
